# absent spleen white pulp

Organism: Mus musculus
Source: Mouse Genome Informatics, Mammalian Phenotype annotations of single-gene genotypes

absence of the parenchymatous tissue of the spleen that surrounds splenic blood vessels, consists of compact masses of lymphatic cells and is where foreign material removed from the blood is used to initiate an immune reaction that results in the production of antibodies

Genes whose perturbation gives this phenotype (6):
- Dck (deoxycytidine kinase): Dck<tm1.1Radu>/Dck<tm1.1Radu> PMID:20080663
- Diaph1 (diaphanous related formin 1): Diaph1<tm1Asal>/Diaph1<tm1Asal> PMID:17699759
- Il2rg (interleukin 2 receptor, gamma chain): Il2rg<tm1Sug>/Y PMID:8562967
- Psmb10 (proteasome (prosome, macropain) subunit, beta type 10): Psmb10<Tub6>/Psmb10<Tub6> PMID:29654304
- Slc37a4 (solute carrier family 37 (glucose-6-phosphate transporter), member 4): Slc37a4<tm1Jyc>/Slc37a4<tm1Jyc> PMID:12925567
- Traf6 (TNF receptor-associated factor 6): Traf6<tm1Ywc>/Traf6<tm1Ywc> PMID:14499111

Identifier: MP:0005046
Synonyms: failure of spleen white pulp formation
Parent terms: is a abnormal spleen white pulp morphology
